Organism: Homo sapiens
Source: Harmonizome dataset TargetScan Predicted Conserved microRNA Targets
Set type: microRNA
Association: target gene-microRNA associations predicted using conserved miRNA seed sequences
Measurement: association by computational motif search

Genes (674):
TSPOAP1, PRR16, NRG2, TRIOBP, HSBP1, HAPLN1, SHANK3, SLC15A4, ACVR2B, EN2, PRRG1, MAP2K6, LCA5, KLHL29, NRN1, TACC1, DCP2, DLG2, EIF2AK4, FAF2, MMP14, TAF4B, TMEM108, GADD45A, OCRL,
SEMA3D, DUSP6, HR, NKX2-2, CYP26A1, PARP8, BOLA3, FBXL3, ANLN, ATAD2, AKT1, ATXN1, WNT5A, ABR, CCL2, PARD6B, HECTD1, PITX2, MEF2D, FGF18, HECTD4, RC3H2, RGS14, CNTN4, CDC42BPB,
ZSWIM6, UGCG, NTF3, TET3, MICU3, PMPCB, SNX4, FAM222B, PPM1H, CRTC2, N4BP2, C11orf87, NCOA1, TMEM123, PDE4B, SMKR1, CCL8, HDAC9, ABCA8, IL10, EN1, METTL21A, VEGFA, VAMP2, SYNE1,
SF1, ZER1, NHLRC2, TNRC6A, METRNL, GNB2, NPTX2, SYP, WNT5B, CEBPB, HSPA4, PDE10A, EDAR, TMEM267, GRAMD1B, MSX1, GAS7, PRKG2, KERA, BHLHE40, ATF2, FGFR2, NCK1, ANKRD13C, IKZF2,
NMT1, CHRDL2, FOXD3, DUSP19, NME5, HOXA10, PLPP3, ZDHHC5, C11orf58, DZIP1L, LIN9, TGFA, NEUROG2, SLIT3, SERTAD2, PROK2, PDE7B, MYLK, MMRN1, MAPK6, ACTN4, ADRB1, SP1, UBXN4, PPP2R2A,
HIVEP1, LVRN, TEAD3, CELF4, ARHGAP23, UFSP2, CLDN14, IQSEC2, MYT1L, POMP, ATP8B2, PRKCD, SMAD6, C18orf63, DLG3, AHDC1, RSF1, SRSF7, SLC16A14, EPHA4, TET2, GNPNAT1, CD47, MEX3C, PTPN14,
UBE2H, NCOA6, SCN5A, ACTN1, LYST, PTPN12, NRDE2, GCOM1, PRIMA1, SCRN3, APOBEC4, RNF38, BSDC1, AFF1, ACSL6, RIPOR2, EFNA2, NTN1, RNF214, ZBTB34, ERRFI1, MAP2K4, KIAA1143, HERC4, ELOVL7,
GBX2, DOK6, FCRL1, DUSP8, SEZ6L, ZCCHC14, HEG1, MECP2, MCFD2, STYX, WDR11, NUMB, LOX, PNRC1, KLF3, KSR2, ETNK1, PDPK1, FNIP1, ZBTB46, FBXO42, ABAT, HOXA11, LARP1, GPATCH2L,
EPS15, ZNF217, LDLRAD4, WNT16, KTN1, SEMA5A, EIF4G1, MYO16, PI15, RHOQ, LIN54, PMEPA1, NLN, ENSA, BACH2, CEMIP, ARRB1, MEX3B, STUM, PCDH10, MLX, BMPER, STMN2, ARHGEF40, ADAMTSL3,
PDZD2, FZD5, TAF5L, CSMD2, NUAK1, PPP6R1, SCN2B, DLGAP1, SNTB2, HERC2, AFF4, EIF2S2, MYLK4, SLC24A2, TFDP1, CNOT2, ACTR10, SLC12A5, ABCA9, EDIL3, ATMIN, CEBPA, TMEM117, UST, NEDD4L,
ADORA2B, ATP1A1, SLC6A14, ZMYM1, RNF44, ASCL1, TBC1D23, NOVA1, FREM1, ING1, CNOT8, AMD1, RER1, FGF9, ARHGAP20, STK38L, CCDC89, RC3H1, ZNF644, PTPN11, HES1, CCDC148, PTEN, PDLIM5, CLIP4,
TXLNB, SETD1B, CRIM1, STAG3L4, CPEB4, RGS7BP, CXADR, NFKBIZ, PHRF1, KHDC4, RNF222, GOPC, NFYB, SPRY2, SOX4, SEC63, ZNF81, KIF20A, DACH1, EPAS1, MID2, LPAR1, RORB, RASSF8, PAQR3,
ZNF710, CYP26B1, WRN, GRAMD4, FOXD2, TMC7, NEO1, JMY, RANBP9, CEP350, ARID5B, MED13, CSNK1G1, FLT1, NR2F2, KAT6A, RFX4, SHISA6, EPHA8, TLE4, GRAMD1A, PPP1R2, MAML1, GABPA, EDEM3,
ETV6, FOSB, CD40LG, PLXNA2, PIKFYVE, INHBB, SPTLC1, WDR20, GTF2A2, DMD, CCSER2, TAFA2, BMP2, CHD7, NR4A2, DIP2C, HSPE1-MOB4, MOB4, ARK2C, PWWP3B, NR3C1, PAPPA, USP30, DMXL1, C5orf47,
TFAP4, UBE2E3, SYT1, SCN2A, GTPBP1, TOP1, PDP2, PNPT1, FEZF1, PPP1R3F, PAXIP1, PCGF3, KDSR, XK, RGCC, ZNF423, FBXL5, SP5, TRAPPC8, DESI1, NIPBL, TCEAL7, PABPC1, FABP2, DENND4A,
ZC3H6, SMARCAD1, HOXB3, ERC1, IQCK, MBLAC2, PELI1, GATA3, FRMD4A, MRTFA, RBMS1, PCF11, COG3, SETD2, NTM, SETD7, ISL1, RAPH1, ST8SIA2, HIPK2, ADAM10, PURA, CRAMP1, YOD1, MGAT4A,
FOXG1, NOG, TTC39B, SMYD3, MKX, TNRC6B, REPS2, RELCH, AXIN2, CDA, BCLAF3, RBM27, FOXP1, CSMD1, RAB10, SPTSSB, ZC3H7B, ADGRL2, PRDX3, PCDH19, CDK19, DGAT2, PDE4D, RPE65, BEND4,
GLG1, SHOX, HIVEP2, SPO11, HCFC1, CBX4, COL24A1, TNRC18, SEC23IP, C19orf81, ABCE1, MINAR1, MIA2, AKAP6, L1CAM, ARCN1, MAP6D1, ASB4, CCND1, EIF4G2, CFAP44, CCER1, UBAP2L, STK4, CHD9,
EGR2, NHSL1, NPAS2, OSBP, APC, SMYD4, NOTCH2, MME, AGFG2, FOXO1, SLC10A7, RAB5B, TRUB1, MZT1, TNKS2, MBNL2, BTBD7, DCLK1, GLIS3, STRN, SRGAP1, ORC5, ASPN, RYBP, FECH,
CLCN5, DYRK1A, PDCD10, RORA, KANSL1L, CAPZA2, COPS2, CHD6, RCOR1, G2E3, SOS1, IFIT5, KIAA0408, ID4, ADNP, CALD1, RAI1, TENT5A, EXOC5, ARL2BP, ZFP91, FGF5, NEUROD1, OCIAD1, TRERF1,
SRCIN1, ZCCHC24, ARL15, RUNX1, CYTH3, MAP2, ENOSF1, SSPN, GPT2, CELF2, DENND1B, ABTB3, PHACTR2, SRPK2, AFF3, LEMD3, SNTB1, MEX3A, DDI1, BCL11B, CBL, MEGF10, MEIS1, NUMBL, NECAB1,
PHF21A, PRRC2C, RAB22A, TPRG1, LRP8, RTN4RL1, MED12L, LMX1A, CYBRD1, CNST, MAPK1IP1L, BCAP29, PAX6, PDE4A, ANK3, HUNK, PSMF1, PKNOX1, ZNF236, SATB1, PCNX1, TRAPPC10, FRMPD4, NR4A3, GREM2,
SLC7A14, SKI, ARID4B, IQSEC1, CADM2, USP47, ARID2, CNTFR, SP4, RIC1, PPP2R2C, RBSN, PTBP1, SLC2A2, MFAP3L, HLF, ZEB2, ANTXR1, PRPF40A, ELL2, EBF3, SMARCC1, NXPE3, LMLN, QKI,
FAM169A, FRS2, ESRRG, UBE2J1, SMAD5, H3-3B, GPC6, SLC9A2, GOLGA3, KDM7A, CSRNP3, CTTNBP2NL, DSEL, RRP15, ATXN7L1, CREB5, ANAPC16, SETBP1, NFIX, ZBTB38, TMED5, ATP2B2, KLHL8, NFIB, LIN7C,
ARHGAP5, SHANK2, PRKCE, SPOPL, ONECUT2, NRK, MID1, TMEM181, TENM1, INO80D, ZNF24, RHBDD1, ZBTB43, XIAP, SLC5A12, BACE1, ZDHHC9, MBNL1, KCNN3, ZC3H12B, SPPL3, ACSL4, MTCL3, MON2, PPARGC1A,
MYO10, MCTP2, CILK1, WWC2, PCDHA12, PCDHA2, GTPBP10, PCDHAC2, PCDHA13, PCDHAC1, CCL22, TCF4, PCDHA3, PCDHA1, PCDHA11, PCDHA8, PCDHA10, PCDHA5, PCDHA9, PCDHA4, PCDHA7, PCDHA6, ADCY1, SLC6A17, PRKCA,
SYT14, CREB3L2, TAOK1, FBXO32, CREB1, BCAT1, BTBD9, LMO4, ADAMTS5, NFIA, ANTXR2, CAMSAP2, SOCS4, ZNF704, RTKN2, PLAG1, LARP4B, ATXN7, ANKRD12, USP46, CALU, MAP3K2, SP3, DSG3

Set: hsa-miR-374b
Link: http://www.targetscan.org/cgi-bin/targetscan/vert_70/targetscan.cgi?mirg=hsa-miR-374b
